RNA polymerase II, core complex
Xenopus tropicalis, Gene Ontology annotations

RNA polymerase II, one of three nuclear DNA-directed RNA polymerases found in all eukaryotes, is a multisubunit complex; typically it produces mRNAs, snoRNAs, and some of the snRNAs. Two large subunits comprise the most conserved portion including the catalytic site and share similarity with other eukaryotic and bacterial multisubunit RNA polymerases. The largest subunit of RNA polymerase II contains an essential carboxyl-terminal domain (CTD) composed of a variable number of heptapeptide repeats (YSPTSPS). The remainder of the complex is composed of smaller subunits (generally ten or more), some of which are also found in RNA polymerases I and III. Although the core is competent to mediate ribonucleic acid synthesis, it requires additional factors to select the appropriate template.

Identifier: GO:0005665
Synonyms: DNA-directed RNA polymerase II, core complex
Parent terms: is a nuclear DNA-directed RNA polymerase complex; part of RNA polymerase II, holoenzyme
Aspect: cellular component
Evidence codes: IBA biological aspect of ancestor; IEA electronic annotation

Genes annotated directly (2):
- polr2j (polymerase (RNA) II (DNA directed) polypeptide J, 13.3kDa): part of, IEA
- polr2l (RNA polymerase II, I and III subunit L gene 1): part of, IEA

Genes annotated directly: part of, IEA; IBA (6):
polr2d, polr2e, polr2f, polr2h, polr2i, polr2l.2

Genes annotated directly: part of, IBA (6):
polr2a, polr2b, polr2c, polr2k, polr2m, sirt5
